microRNA set: negative regulation of Fc-gamma receptor signaling pathway involved in phagocytosis
Species: Homo sapiens
Database: miEAA, miRPathDB GO Biological process mature

microRNAs (1):
hsa-miR-21-5p
